Organism: Homo sapiens
Source: miEAA, NPInter mature

microRNAs (12):
- hsa-miR-1305
- hsa-miR-26b-3p
- hsa-miR-29a-3p
- hsa-miR-3144-3p
- hsa-miR-3156-5p
- hsa-miR-421
- hsa-miR-512-3p
- hsa-miR-520d-3p
- hsa-miR-524-3p
- hsa-miR-545-3p
- hsa-miR-548u
- hsa-miR-654-3p

microRNA set: PARP11
